Organism: Mus musculus
Source: Gene Ontology annotations
Aspect: biological process
Evidence codes: IMP mutant phenotype; ISO sequence orthology

Genes annotated directly (3):
- Slc1a1 (solute carrier family 1 (neuronal/epithelial high affinity glutamate transporter, system Xag), member 1): acts upstream of or within, IMP (has input Gria1) PMID:24412196; IMP (has input Gria1) PMID:24797327
- Camk2a (calcium/calmodulin-dependent protein kinase II alpha): involved in, ISO
- Snx27 (sorting nexin family member 27): involved in, ISO

Further genes annotated to more specific terms (21):
Clstn1, Dlg3, Exoc4, Grip1, Grip2, Lrrc7, Mapk10, Mylk, Myo5b, Nsg1, Rab11a, Rab8a, Sacm1l, Scrib, Snap23, Snap47, Stx3, Stx4a, Vamp2, Vamp4, Vps35

GO term: neurotransmitter receptor transport to plasma membrane
The directed movement of neurotransmitter receptor to the plasma membrane in transport vesicles.
Identifier: GO:0098877
Parent terms: is a protein localization to membrane; is a establishment of protein localization to membrane; is a vesicle-mediated transport to the plasma membrane; is a neurotransmitter receptor transport; is a protein localization to cell periphery
Child terms with annotated genes: neurotransmitter receptor transport to postsynaptic membrane (20); neurotransmitter receptor transport, endosome to plasma membrane (10)
